microRNA: mmu-miR-6336
Species: Mus musculus
Database: DIANA-TarBase v9

Targets supported by HITS-CLIP (1):
Dock8
